Organism: Bos taurus
Source: Gene Ontology annotations
Aspect: biological process
Evidence codes: IBA biological aspect of ancestor; IEA electronic annotation; ISS sequence or structural similarity

Genes annotated directly (2):
- DUSP29 (dual specificity phosphatase 29): involved in, ISS; IEA
- SPEG (striated muscle enriched protein kinase): involved in, IBA

Genes annotated directly: involved in, IEA (6):
- ZNHIT1 (zinc finger HIT-type containing 1)
- SEMA4C (semaphorin 4C)
- GLMN (glomulin, FKBP associated protein)
- HDGFL2 (HDGF like 2)
- FBXO40 (F-box protein 40)
- MYOG (myogenin)

Further genes annotated to more specific terms (99):
PRICKLE1, MYOCD, CSRP2, ADPRHL1, ADAMTS15, BBS5, MYOZ1, QKI, BMP10, TNNT3, TMOD1, MYOM1, CSRP1, PROX1, FLII, CAPN3, KDM6B, DYSF, EDNRA, CAV2, NOTCH1, PPP3CB, NPHS1, TMOD4, DAG1,
GATA6, POPDC3, MTLN, ADAMTS5, SIX4, MRTFB, SHOX2, LMOD2, ENG, A0A3Q1NI96, EDNRB, RYR1, BMP4, LRRC10, COL6A1, ACTA1, MYOZ2, PDGFRB, ACTN2, ASB2, CBY1, TCAP, CHRNB1, MYL2, PPP3CA,
EFEMP2, ACTN4, HES1, CD9, IGF1, MYOM2, A0ABI0NYG5, KRT8, MESP1, KRT19, FER1L5, NEBL, CNTNAP1, CD81, IRX3, KDM1A, MYOD1, CXADR, TMOD3, CSRP3, DOCK1, TNNT2, MYMK, MYPN, LMOD3,
MEF2A, ACTN3, MAML1, NKX2-6, KLHL40, MEF2C, CFLAR, WDR1, ITGB1, ACTA2, TMEM182, PTGFRN, SIK1, SDC1, MYOF, ACTN1, TMOD2, ALPK3, ALPK2, TNNT1, GREM1, NEURL2, MYH11, LOC515823

GO term: muscle cell differentiation
The process in which a relatively unspecialized cell acquires specialized features of a muscle cell.
Identifier: GO:0042692
Parent terms: is a cell differentiation; part of muscle structure development
Child terms with annotated genes: muscle cell fate commitment (2); smooth muscle cell differentiation (12); striated muscle cell differentiation (81); muscle cell development (72)
